hydroxymethylglutaryl-CoA reductase (NADPH) activity
Xenopus tropicalis, Gene Ontology annotations

Catalysis of the reaction: (R)-mevalonate + CoA + 2 NADP+ = (S)-3-hydroxy-3-methylglutaryl-CoA + 2 H+ + 2 NADPH.

Identifier: GO:0004420
Parent terms: is a oxidoreductase activity, acting on the CH-OH group of donors, NAD or NADP as acceptor
Aspect: molecular function
Evidence codes: IBA biological aspect of ancestor; IEA electronic annotation

Genes annotated directly (1):
- hmgcr (3-hydroxy-3-methylglutaryl-CoA reductase): enables, IEA; IBA
